negative regulation of triglyceride transport (GO:1905884)
Homo sapiens, miEAA, GO Annotations mature

microRNAs (1):
hsa-miR-30c-5p
